Organism: Bos taurus
Source: Gene Ontology annotations
Aspect: cellular component
Evidence codes: IEA electronic annotation

Genes annotated directly (1):
- GAA (alpha glucosidase): is active in, IEA

GO term: autolysosome lumen
The volume that is enclosed within the autolysosome single-membrane.
Identifier: GO:0120282
Parent terms: is a vacuolar lumen; part of autolysosome
